Organism: Mus musculus
Source: miEAA, miRPathDB GO Molecular function mature

microRNAs (6):
- mmu-miR-5110
- mmu-miR-27a-5p
- mmu-miR-133b-3p
- mmu-miR-369-5p
- mmu-miR-151-5p
- mmu-miR-540-5p

microRNA set: identical protein binding
